Disease: Bardet-Biedl syndrome 2
Species: Xenopus laevis
Database: Alliance of Genome Resources disease annotations
Description: A Bardet-Biedl syndrome that has material basis in homozygous or compound heterozygous mutations in the BBS2 gene on chromosome 16q13.
Identifier: DOID:0110124
Synonyms: BARDET-BIEDL SYNDROME TYPE 2; BBS2; BBS2-RELATED CILIOPATHY
Parent terms: is a Bardet-Biedl syndrome
Evidence codes: IEA electronic annotation

Associated genes (1):
- bbs2.S (Bardet-Biedl syndrome 2 S homeolog): implicated via orthology, IEA based on BBS2 (Hsa)
